# HES7 (hes family bHLH transcription factor 7)

Organism: Homo sapiens
Source: DoRothEA, low-confidence levels D and E
Confidence scale: A (highest, curated) to E (lowest, predicted from motifs or co-expression)

Confidence E, negative mode of regulation (229):
ABCG5 ABI2 ACAD8 ACOT9 ALDH1L1 ANKRD30BL AOPEP ARHGAP27 ARMH3 ATN1 ATOH1 ATP2A2 BICRA BNIP3 C14orf93 C16orf96 C1orf198 C2CD2 CACNA1B CACUL1 CAPN1 CASP8 CASTOR3P CBR3 CCDC24
CCDC57 CCR10 CD47 CDC23 CDV3 CELSR3 CENPM CFAP100 CFAP298 CHLSN CHTOP CIART CITED2 CLDN3 CLIP1 CNTNAP1 CORO2A CPEB1 CRYBB3 CUX1 CYB561 CYB5R3 CYP39A1 DAGLB DBN1
DHRS4L2 DLC1 DLL4 DNAJC15 DNMBP DNPEP DPM2 DUSP4 DYNC2I2 EIF1AX EIF3CL EOGT ERN2 EVI5L EXOG EYA2 FAM120C FAM184B FASN FBXW5 FGD1 FPR2 FRMD8 GALNT12 GALNT13
GIP GJC1 GLDN GMFG GPI GPRC5C GRAP2 GRK4 GTF3A GYPA GYPB GYPE HGH1 HMGCL IFIT3 IL16 IL31 INO80C INPP5B IRF4 ITGA7 JAKMIP1 JMJD1C JMY KATNA1
KCNK4 KIAA0930 KIF26A KLK12 KRTAP13-1 L3MBTL1 LARP6 LDLRAD2 LMAN2L LMO7 LPAR2 LRRC23 LSG1 MACROH2A1 MAP7D2 MAPK3 MAPK8 MARS1 MEI1 MFAP3L MFN1 MGAT4B MGST2 MKRN1 MPC1L
MRAS MS4A5 MTMR7 MUC6 MYH7B MYOCD MYRIP NBPF3 NCBP1 NGLY1 NID1 NOP14 NT5C OLFM1 OR1F1 OR6C1 P3H2 PARVB PCCB PEX3 PGGT1B PHLPP2 PIF1 PIK3R4 PIP5K1C
PKIB PLA2G10 PLET1 PLIN3 PNMA3 PNMA5 POLR3H POMT1 PPP1CA PPP1R16A PRDM15 PRR7 PRSS50 PRTN3 PRUNE1 PRUNE2 PTCD3 RAB8A RASL12 RBBP7 RBM3 RGS9 RHBDF2 RHOBTB3 RHOD
RNF216 RPEL1 RPGRIP1 RPL29 SDS SELENOO SENP1 SGK2 SIAH1 SIRT2 SLC16A3 SLC17A5 SLC1A5 SLC2A7 SLC30A3 SLC41A3 SLFN14 SP9 STMN1 STRC SUGP2 SUOX SURF6 SYNGAP1 SYTL3
TFR2 TICAM1 TLE5 TM9SF3 TOP3A TRAP1 TRAPPC11 TRAPPC9 TRIM64 TRIM74 TTLL12 USP11 USP36 USP46 UTS2 VARS2 WDR19 ZDHHC8 ZFYVE21 ZIM3 ZMYM6 ZNF197 ZNF254 ZNF33B ZNF341
ZNF585B ZNF683 ZNRF2 ZP3
